# AXIN2

Organism: Homo sapiens
Source: miEAA, miRTarBase mature

microRNAs (26):
- hsa-miR-6838-5p
- hsa-miR-497-5p
- hsa-miR-2278
- hsa-miR-1246
- hsa-miR-34a-5p
- hsa-miR-15b-5p
- hsa-miR-103a-3p
- hsa-miR-4668-5p
- hsa-miR-195-5p
- hsa-miR-34c-3p
- hsa-miR-499a-5p
- hsa-miR-4496
- hsa-miR-208a-3p
- hsa-miR-3617-5p
- hsa-miR-424-5p
- hsa-miR-374a-3p
- hsa-miR-6501-3p
- hsa-miR-16-5p
- hsa-miR-641
- hsa-miR-582-3p
- hsa-miR-208b-3p
- hsa-miR-15a-5p
- hsa-miR-107
- hsa-miR-34b-5p
- hsa-miR-3148
- hsa-miR-34a-3p
